Organism: Mus musculus
Source: CellMarker 2.0
Tissue: Pancreas
Condition: Pancreatic Ductal Adenocarcinoma

Marker genes (2):
- Il2ra (interleukin 2 receptor, alpha chain): reported as CD25; experiment (PMID 32076273)
- Il7r (interleukin 7 receptor): reported as CD127; experiment (PMID 32076273)

Cell type: Innate lymphoid cell, Pancreas, Pancreatic Ductal Adenocarcinoma
Cell Ontology: CL:0001065
Papers: ILC2s amplify PD-1 blockade by activating tissue-specific cancer immunity. Nature 2020 (PMID 32076273)
